# mucopolysaccharidosis i

Organism: Homo sapiens
Source: Harmonizome dataset DISEASES Text-mining Gene-Disease Association Evidence Scores
Set type: disease
Association: gene-disease associations from automated text-mining of biomedical literature
Measurement: association by text-mining

A mucopolysaccharidosis characterized by a deficiency of the lysosomal enzyme alpha-L-iduronidase. (Human Disease Ontology, DOID_12802)

Genes (27):
- IDUA (alpha-L-iduronidase)
- SERPIND1 (serpin family D member 1)
- GAA (alpha glucosidase)
- M6PR (mannose-6-phosphate receptor, cation dependent)
- GUSB (glucuronidase beta)
- IDS (iduronate 2-sulfatase)
- B4GALNT1 (beta-1,4-N-acetyl-galactosaminyltransferase 1)
- GALC (galactosylceramidase)
- NAGLU (N-acetyl-alpha-glucosaminidase)
- MMP12 (matrix metallopeptidase 12)
- HEXA (hexosaminidase subunit alpha)
- MID2 (midline 2)
- ARSA (arylsulfatase A)
- MCOLN1 (mucolipin TRP cation channel 1)
- CTSS (cathepsin S)
- SLC6A7 (solute carrier family 6 member 7)
- SLC17A5 (solute carrier family 17 member 5)
- CLDN5 (claudin 5)
- DCT (dopachrome tautomerase)
- ARSH (arylsulfatase family member H)
- CTLA4 (cytotoxic T-lymphocyte associated protein 4)
- SMPD1 (sphingomyelin phosphodiesterase 1)
- MPIG6B (megakaryocyte and platelet inhibitory receptor G6b)
- GLA (galactosidase alpha)
- LCAT (lecithin-cholesterol acyltransferase)
- GBA1 (glucosylceramidase beta 1)
- SMAD3 (SMAD family member 3)
